# KLF15 (KLF transcription factor 15)

Organism: Homo sapiens
Source: TFLink, small-scale evidence

Targets (4):
- RBP3 (retinol binding protein 3): inferred by curator [TRRUST]; PMID 15963234, 29087512, 15277472
- CLCNKA (chloride voltage-gated channel Ka): chromatin immunoprecipitation assay, inferred by curator [GTRD, TRRUST]; PMID 11473619, 10982849, 29087512, 27924024
- LRP5 (LDL receptor related protein 5): chromatin immunoprecipitation assay, inferred by curator [HTRI, TRRUST]; PMID 20141633, 29087512, 22900683
- RHO (rhodopsin): inferred by curator [TRRUST]; PMID 15963234, 29087512, 15277472
